Gene set: Panc 03.27
Species: Homo sapiens
Database: Enrichr library DepMap CRISPR GeneDependency CellLines 2023
Set type: genes whose CRISPR knockout reduces the fitness of a cancer cell line
Resource: https://depmap.org/

Genes (375):
ACY3, ADAM11, ADSS2, AIP, AKR1B15, ALG6, ANAPC13, ANKRD13D, ANO1, AP2A1, AQP7, ARAP1, ARHGEF17, ARHGEF7, ARPC2, ASRGL1, ATP23, ATP6V0A1, ATXN10, B3GAT3, BAP1, BARD1, BATF2, BBLN, BMAL1,
BNIP2, BRAP, BRAT1, BRI3, BRMS1, BSCL2, C17orf58, C19orf25, C20orf173, C2CD3, CABP2, CABP4, CACNB3, CAPN1, CATSPER1, CATSPERH, CBLL1, CCDC144A, CCDC28B, CCDC32, CCDC88B, CDC42BPG, CDC42EP2, CDH1, CENPF,
CERS2, CERS5, CHKA, CHRM1, CHTF8, CIP2A, CIRSR, CIT, CKS2, CLDN19, CLEC3B, CNIH2, CNOT9, COA4, CORO1B, CPOX, CPSF7, CPT1A, CTDNEP1, CTNNA1, CTNND1, CTSW, CTTN, CXADR, DAGLA,
DEFB129, DHCR7, DHODH, DLST, DNAJB13, DNAJB6, DNAJC4, DOLPP1, DPM3, DPP3, DYNLT1, EAF1, EEF1A1, EFR3A, EGFR, EIF4E2, EPOP, ESRRA, EXOC8, F11R, FADD, FADS3, FAM168A, FAM89B, FANCM,
FBXO42, FCGR1A, FCHSD2, FERMT3, FGF19, FGF4, FKBP2, FLRT1, FOLR1, FOLR2, FOSL1, FRMD8, GAL, GART, GAS2L2, GCN1, GEN1, GGT1, GLMN, GLS2, GNPNAT1, GPATCH1, GPR137, GRK2, GSDMA,
GSTP1, GUCA2A, H2BC26, H3-4, H3C1, HAPLN2, HJV, HNRNPUL2, HSPB7, HUS1, ICE2, IDH3A, IDI1, IGHMBP2, IL18BP, IMPDH2, INHBE, INTS10, INTS13, INTS14, INTS15, INTS4, ISYNA1, KATNB1, KCNK7,
KDF1, KDM8, KMT2D, KMT5B, KNTC1, KRAS, KRT8, KRTAP5-1, KRTAP5-3, LCE1F, LCE2C, LCMT1, LLPH, LRFN4, LRP5, LRRN4CL, LST1, LTB4R, LTBP3, LURAP1, MAEA, MAJIN, MAP3K11, MAP4K2, MARK2,
MBTPS2, MCPH1, MEF2B, MIMS1, MRGPRD, MRGPRF, MRPL48, MSL1, MTHFD1, MUC20, MUS81, MYO15A, NAA35, NAA40, NAALADL1, NADSYN1, NCKAP1, NCOA4, NDE1, NDUFV1, NFRKB, NISCH, NONO, NPAS4, NPEPPS,
NPM1, NRXN2, NSMCE1, NSMCE2, NSMCE4A, NUDT8, NUP188, OTUB1, OVOL1, P2RY6, P4HA3, PAAF1, PACS1, PARD6B, PC, PCNT, PCNX3, PDE2A, PDS5A, PDZK1, PEF1, PFAS, PHF10, PHF12, PHOX2A,
PI4KB, PITPNM1, PKIG, PLCB3, PLEKHB1, PLEKHM1, PMM2, POLD4, POLE3, POM121, PPME1, PPP2R2A, PPP2R5B, PPP6C, PPP6R3, PSMG1, PTDSS1, PTPRCAP, RAB10, RAB5C, RAB6A, RABIF, RASGRP2, RBIS, RCE1,
RCOR2, REEP2, RELA, RELT, RGP1, RHOA, RHOD, RMI2, RNASEK, RNF121, RNF123, RPL13A, RPL15, RPL21, RPL23A, RPL35A, RPL36A, RPL6, RPL7L1, RPS10, RPS2, RPS6KA4, RPSA, RRAGC, RRN3,
RSAD1, RTTN, SAXO4, SCGB2A1, SCGB2A2, SCNM1, SCYL1, SDHAF2, SDHB, SEPHS2, SHLD2, SIPA1, SLC22A10, SLC22A11, SLC22A25, SLC25A45, SLC29A2, SLC3A2, SLC7A1, SLC7A5, SMG1, SNRPD3, SNX15, SOX10, SPINDOC,
SPNS1, SPPL3, SPRING1, SPRR1B, SPTBN2, SPTSSA, SREBF1, SRRM2, SSH3, STIP1, STK11, SUMO2, SYT12, SYT7, TAF6L, TAX1BP3, TBC1D10C, TBC1D28, TBX10, TEDC1, TEDC2, THOC6, THRAP3, TIAL1, TIGD3,
TIPARP, TIPRL, TLN1, TM7SF2, TMEM179B, TMEM53, TNPO1, TNS2, TPCN2, TPRKB, TRIP13, TSC2, TSGA10IP, TTC19, TTC39A, TTC9C, TUBD1, TUBE1, UBA5, UBC, UBE2H, UBE2S, UBE2V1, UBE3D, UCP3,
UFM1, UQCC3, UQCR11, UROS, USP17L10, USP18, VCL, VEGFB, VEZT, VPS37C, VPS4A, VPS4B, VPS52, VWCE, WDR26, WDR36, WDR70, WDR73, WDTC1, YWHAZ, ZFPL1, ZNF143, ZNF687, ZNRD2, ZWILCH
